GO0050935 iridophore differentiation
Homo sapiens, miEAA, miRWalk GO mature

microRNAs (5):
hsa-let-7e-5p, hsa-miR-215-5p, hsa-miR-26b-5p, hsa-miR-30a-5p, hsa-miR-335-5p
